Regulator (lncRNA or gene): CASC2c
Species: Homo sapiens
Database: LncTarD

Positively regulated targets (2):
- CPEB1 (cytoplasmic polyadenylation element binding protein 1): Astrocytoma, ceRNA(miR-101), cell growth(+);tumorigenesis(+); PMID 29458374, 28252647
- F10 (coagulation factor X): Glioblastoma, macrophage polarization(-); PMID 30034397

Negatively regulated targets (4):
- MAPK3 (mitogen-activated protein kinase 3): Non-small cell lung cancer, cell proliferation(-);cell migration(-);chemoresistance(-); PMID 31300295
- MAPK1 (mitogen-activated protein kinase 1): Non-small cell lung cancer, cell proliferation(-);cell migration(-);chemoresistance(-); PMID 31300295
- miR-101: Astrocytoma, sponge, cell proliferation(+);tumorigenesis(+); PMID 28252647
- ERK1/2: Hepatocellular carcinoma, cell proliferation(-); PMID 31625123
